# nonsyndromic congenital nail disorder 3

Organism: Danio rerio
Source: Alliance of Genome Resources disease annotations
Evidence codes: IEA electronic annotation

A nonsyndromic congenital nail disorder that is characterized by white discoloration of the nails.

Associated genes (2):
- plcd1a (phospholipase C, delta 1a): implicated via orthology, IEA based on PLCD1 (Hsa)
- plcd1b (phospholipase C, delta 1b): implicated via orthology, IEA based on PLCD1 (Hsa)

Identifier: DOID:0080081
Synonyms: LEUKONYCHIA TOTALIS AND/OR PARTIALIS; NDNC3; PLCD1-RELATED CONDITION
Parent terms: is a autosomal dominant disease; is a autosomal recessive disease; is a nonsyndromic congenital nail disorder; is a Leukonychia Totalis
